Organism: Homo sapiens
Source: miEAA, miRPathDB GO Biological process mature

microRNAs (1):
hsa-miR-656-3p

microRNA set: type I pneumocyte differentiation
